GO term: paracellular tight junction channel activity
Species: Mus musculus
Database: Gene Ontology annotations
Description: Enables size- and charge-selective transport of solutes through a tight junction barrier paracellularly, across the epithelium.
Identifier: GO:0160187
Synonyms: claudin pore
Parent terms: is a transporter activity
Aspect: molecular function
Evidence codes: IBA biological aspect of ancestor; IDA direct assay; IEA electronic annotation; ISO sequence orthology; ISS sequence or structural similarity

Genes annotated directly (3):
- Cldn10 (claudin 10): enables, IDA PMID:19383724; IDA PMID:20460438; IBA; ISO
- Cldn8 (claudin 8): enables, IBA
- Cldn2 (claudin 2): enables, IDA PMID:12432083; IDA PMID:19114638; IBA; IEA; 1 more

Genes annotated directly: enables, ISS; IBA; IEA; ISO (4):
- Cldn15 (claudin 15)
- Cldn16 (claudin 16)
- Cldn17 (claudin 17)
- Cldn19 (claudin 19)
